Organism: Gallus gallus
Source: Gene Ontology annotations
Aspect: biological process
Evidence codes: IEA electronic annotation

Genes annotated directly (2):
- CD34 (CD34 molecule): involved in, IEA
- PECAM1 (platelet and endothelial cell adhesion molecule 1): involved in, IEA

GO term: glomerular endothelium development
The process whose specific outcome is the progression of the glomerular endothelium over time, from its formation to the mature structure. The glomerular endothelium is an epithelial tissue that covers the internal surfaces of the glomerulus.
Identifier: GO:0072011
Parent terms: is a endothelium development; is a glomerular epithelium development; part of glomerulus vasculature development
